Curated Gene Ontology annotations of one organism
Evidence codes: ISS sequence or structural similarity

plasma membrane (cellular component, GO:0005886)
- scrA (PTS system sucrose-specific EIIBCA component): located in, ISS

protein-N(PI)-phosphohistidine-sucrose phosphotransferase system transporter activity (molecular function, GO:0022878)
- scrA: enables, ISS

Organism: Pediococcus pentosaceus
